# TG(18:3(6Z,9Z,12Z)/22:4(7Z,10Z,13Z,16Z)/22:4(7Z,10Z,13Z,16Z))

Organism: Homo sapiens
Source: Harmonizome dataset HMDB Metabolites of Enzymes
Set type: metabolite
Association: protein-metabolite associations by manual literature curation
Measurement: association by literature curation

Genes (34):
- APOA1 (apolipoprotein A1)
- LIPC (lipase C, hepatic type)
- PNLIP (pancreatic lipase)
- APOA5 (apolipoprotein A5)
- SLC27A1 (solute carrier family 27 member 1)
- MOGAT2 (monoacylglycerol O-acyltransferase 2)
- DGAT2 (diacylglycerol O-acyltransferase 2)
- CPT2 (carnitine palmitoyltransferase 2)
- APOB (apolipoprotein B)
- PLB1 (phospholipase B1)
- PNLIPRP2 (pancreatic lipase related protein 2 (gene/pseudogene))
- PNPLA3 (patatin like domain 3, 1-acylglycerol-3-phosphate O-acyltransferase)
- CPT1B (carnitine palmitoyltransferase 1B)
- CPT1A (carnitine palmitoyltransferase 1A)
- PNPLA4 (patatin like domain 4, phospholipase and triacylglycerol lipase)
- CES1 (carboxylesterase 1)
- LIPE (lipase E, hormone sensitive type)
- LPL (lipoprotein lipase)
- MOGAT3 (monoacylglycerol O-acyltransferase 3)
- MOGAT1 (monoacylglycerol O-acyltransferase 1)
- CETP (cholesteryl ester transfer protein)
- P4HB (prolyl 4-hydroxylase subunit beta)
- APOA4 (apolipoprotein A4)
- LIPA (lipase A, lysosomal acid type)
- APOC3 (apolipoprotein C3)
- MTTP (microsomal triglyceride transfer protein)
- MGLL (monoglyceride lipase)
- LIPG (lipase G, endothelial type)
- APOE (apolipoprotein E)
- CD36 (CD36 molecule (CD36 blood group))
- PNLIPRP1 (pancreatic lipase related protein 1)
- DGAT1 (diacylglycerol O-acyltransferase 1)
- CEL (carboxyl ester lipase)
- LIPF (lipase F, gastric type)

Link: http://www.hmdb.ca/metabolites/HMDB53144
